# Dihydropyrimidine dehydrogenase deficiency

Organism: Homo sapiens
Source: Enrichr library Rare Diseases AutoRIF ARCHS4 Predictions
Set type: genes associated with a disease
Resource: https://amp.pharm.mssm.edu/geneshot/

Genes (200):
A1BG, AADAC, ABCB11, ABCB4, ABCG5, ABCG8, ACAA1, ACOT12, ACOX2, ACSL1, ACSM2A, ACSM2B, ACSM5, ADH1A, ADH1B, ADH1C, ADH4, ADH6, AFM, AGXT, AGXT2, AKR1C4, ALB, ALDH4A1, AMBP,
AMDHD1, ANG, ANGPTL3, AOX1, APCS, APOA5, APOC1, APOC2, APOC3, APOC4, APOC4-APOC2, APOF, APOH, ARAP1, ARG1, ASGR2, ASL, BAAT, BCL3, BHMT, BHMT2, C1RL, C1S, C2, C3,
C3P1, C4A, C4B, C4BPA, C5, C6, C8A, C8B, C9, CD14, CEBPB, CES1, CFB, CFH, CFHR1, CFHR2, CFHR3, CFHR4, CFHR5, CFI, CPB2, CTDSP1, CYP27A1, CYP2A6, CYP2B6,
CYP2C8, CYP2C9, CYP2D6, CYP2E1, CYP4A11, CYP4A22, CYP4F2, CYP4F3, CYP8B1, DPYS, EHHADH, EPHX1, F11, F12, F13B, F2, F5, F7, F9, FCN2, FCN3, FETUB, FGA, FGB, FGG,
FGL1, FMO3, FTCD, FURIN, G6PC1, GBP7, GCKR, GJB1, GLYAT, GLYATL1, GLYCTK, GNMT, GRN, GYS2, H6PD, HAL, HAO1, HAO2, HCK, HGD, HGFAC, HP, HPD, HPN, HPR,
HPX, HRG, HSD17B6, IGFALS, INHBC, ITIH1, ITIH3, ITIH4, KNG1, LPA, LRG1, MASP2, MAT1A, MBL2, MGAT1, MST1, MTND4P20, NR1I2, OGFR, ORM1, ORM2, OTC, PAH, PC, PCK1,
PCK2, PGLYRP2, PLG, PLGLB2, PON1, POR, PROC, PRODH2, RBP5, RP4-608O15.3, RP5-966M1.6, RXRA, SAA4, SARDH, SBNO2, SDS, SEC16B, SERPINA1, SERPINA11, SERPINA4, SERPINC1, SERPIND1, SERPINF2, SERPING1, SHMT1,
SLC10A1, SLC22A1, SLC22A10, SLC22A7, SLC25A47, SLC27A2, SLC2A2, SLC38A3, SLCO1B1, SLCO2B1, TAT, TCIRG1, TDO2, TF, TFR2, TMEM176A, TMPRSS6, UGT1A3, UGT1A4, UGT2B10, UGT2B4, UGT2B7, UROC1, VNN1, VTN
